autosomal dominant cutis laxa 2
Xenopus laevis, Alliance of Genome Resources disease annotations

An autosomal dominant cutis laxa that has material basis in heterozygous mutation in the FBLN5 gene on chromosome 14q32.

Identifier: DOID:0070136
Synonyms: ADCL2
Parent terms: is a autosomal dominant cutis laxa
Evidence codes: IEA electronic annotation

Associated genes (2):
- fbln5.L (fibulin 5 L homeolog): implicated via orthology, IEA based on FBLN5 (Hsa)
- fbln5.S (fibulin 5 S homeolog): implicated via orthology, IEA based on FBLN5 (Hsa)
